Phenotype: Hypermethioninemia
Species: Homo sapiens
Database: Human Phenotype Ontology gene annotations
Description: An increased concentration of methionine in the blood.
Identifier: HP:0003235
Synonyms: Increased methionine in blood; Methioninemia
Parent terms: is a Abnormal circulating methionine concentration

Genes with this phenotype in their diseases (9):
- ADK (adenosine kinase): adenosine kinase deficiency (OMIM:614300, 6/6)
- AHCY (adenosylhomocysteinase): hypermethioninemia with deficiency of S-adenosylhomocysteine hydrolase (OMIM:613752, 1/1); S-adenosylhomocysteine hydrolase deficiency (ORPHA:88618, occasional)
- CBS (cystathionine beta-synthase): classic homocystinuria (OMIM:236200, 13/13)
- FAH (fumarylacetoacetate hydrolase): tyrosinemia type I (OMIM:276700)
- GNMT (glycine N-methyltransferase): glycine N-methyltransferase deficiency (OMIM:606664)
- MAT1A (methionine adenosyltransferase 1A): methionine adenosyltransferase deficiency (OMIM:250850)
- SKIC3 (SKI3 subunit of superkiller complex): trichohepatoenteric syndrome 1 (OMIM:222470)
- SLC25A13 (solute carrier family 25 member 13): neonatal intrahepatic cholestasis due to citrin deficiency (OMIM:605814, 3/3); Neonatal intrahepatic cholestasis due to citrin deficiency (ORPHA:247598, occasional)
- TFAM (transcription factor A, mitochondrial): mitochondrial DNA depletion syndrome 15 (hepatocerebral type) (OMIM:617156, 2/2)
